Set: MP_ABNORMAL_RESPONSE_TO_STRESS_INDUCED_HYPERTHERMIA
Species: Mus musculus
Database: MSigDB 2026.2.Mm, Mammalian Phenotype Ontology
Description: any anomaly in the expected increase in core body termperature in response to stress or anticipatory anxiety
Exact source: MP:0010165

Members (12):
- B4galt5 (UDP-Gal:betaGlcNAc beta 1,4-galactosyltransferase, polypeptide 5)
- Chd7 (chromodomain helicase DNA binding protein 7)
- Dlg4 (discs large MAGUK scaffold protein 4)
- Drd1 (dopamine receptor D1)
- Drd2 (dopamine receptor D2)
- Emc7 (ER membrane protein complex subunit 7)
- Gpr158 (G protein-coupled receptor 158)
- Gtf2ird1 (general transcription factor II I repeat domain-containing 1)
- Hsd17b14 (hydroxysteroid (17-beta) dehydrogenase 14)
- Mchr1 (melanin-concentrating hormone receptor 1)
- Socs7 (suppressor of cytokine signaling 7)
- Ulk2 (unc-51 like kinase 2)
